Relations of Homo sapiens CHRND in MSigDB transcription factor motif sets, through Pathway Commons

CHRND has its expression controlled by GTF2A1; GTF2A2; LMO2; MYOD1; PAX2; TCF3.